Organism: Macaca mulatta
Source: Gene Ontology annotations
Aspect: biological process
Evidence codes: IBA biological aspect of ancestor; IEA electronic annotation

Genes annotated directly (2):
- A0A5F7ZBM9: involved in, IBA
- ARC (activity regulated cytoskeleton associated protein): involved in, IBA

Genes annotated directly: involved in, IEA (5):
AGER, CYP46A1, GSK3B, SHANK3, YTHDF1

Further genes annotated to more specific terms (16):
ABL1 ADCY1 AKAP5 APOE APP CHRNA7 EPHA4 EPHB2 FXR1 IGSF11 LGMN MME PTN RELN SHISA7 SQSTM1

GO term: regulation of long-term synaptic potentiation
Any process that modulates the frequency, rate or extent of long-term synaptic potentiation.
Identifier: GO:1900271
Parent terms: is a regulation of synaptic plasticity
Regulates: regulates long-term synaptic potentiation
Child terms with annotated genes: negative regulation of long-term synaptic potentiation (7); positive regulation of long-term synaptic potentiation (12)
